DHX15
Homo sapiens, miEAA, miRTarBase mature

microRNAs (6):
- hsa-miR-1-3p
- hsa-miR-378a-3p
- hsa-let-7e-5p
- hsa-miR-484
- hsa-miR-221-3p
- hsa-miR-26a-5p
